Dendritic cell, Peritoneal fluid
Homo sapiens, CellMarker 2.0

Cell Ontology: CL:0000451
Papers: Mass cytometry analysis reveals a distinct immune environment in peritoneal fluid in endometriosis: a characterisation study. BMC medicine 2020 (PMID 31907005)
Tissue: Peritoneal fluid
Condition: normal

Marker genes (3):
- CD40 (CD40 molecule): experiment (PMID 31907005)
- ITGAX (integrin subunit alpha X): reported as CD11C; experiment (PMID 31907005)
- HLADR: experiment (PMID 31907005)
